Kinase: ULK4 (unc-51 like kinase 4)
Species: Homo sapiens
Database: KEA3, GTEx.coexp library
Content: genes co-expressed with the kinase across GTEx samples

Co-expressed genes (300):
ABHD1, ACR, ACRBP, ACRV1, ACSBG2, ACTL7A, ACTL7B, ACTL9, ACTRT2, ACTRT3, ADAD1, ADAM18, ADAM29, ADAM30, ADAM32, AGBL5, AKAP3, AKR1E2, ASB17, BANF2, BOD1L2, BPIFA3, BRDT, BTG4, C10orf62,
C11orf65, C12orf42, C16orf82, C16orf90, C1orf185, C1orf56, C20orf141, C4orf17, C9orf153, C9orf43, CABYR, CAGE1, CALR3, CAPZA3, CASC16, CATSPERD, CATSPERT, CATSPERZ, CBY2, CCDC116, CCDC158, CCDC182, CCDC185, CCDC196, CCDC27,
CCDC42, CCDC70, CCDC83, CCDC87, CCDC89, CCER1, CCIN, CCT6B, CCT8L2, CEP295NL, CFAP107, CFAP184, CFAP206, CFAP97D1, CHCT1, CIMAP1C, CIMIP2A, CIMIP4, CMTM2, CNBD2, COX8C, CPA5, CRISP2, CSMD2-AS1, CST13P,
CT62, DAB1-AS1, DDI1, DDX20, DEUP1, DNAJB3P, DNAJB8, DNAJC5B, DNAJC5G, DRC10, DRICH1, DSCR8, DYDC1, DYNLRB2, DYRK3, EFCAB6, EQTN, ERICH2, ERICH6, FAM186B, FAM217A, FAM221B, FAM228A, FAM81B, FANCD2OS,
FBXO24, FBXO39, FNDC11, FNDC8, FSCB, FSCN3, FTMT, GALNTL5, GAPDHS, GARIN1B, GARIN2, GARIN3, GARIN5B, GGN, GK2, GK3, GPR135, GSG1, GTSF1, GTSF1L, HDGFL1, HMGB4, HSF2BP, HSF5, IFT122,
IGSF11-AS1, IL13, INSL6, IQCF1, IQCF2, IQCF3, IQUB, IRGC, IZUMO2, KCNU1, KIF2B, KIF9, KLHL10, KRABD1, KRT18P55, LARGE-AS1, LCA5L, LDHC, LEF1-AS1, LEMD1, LINC00301, LINC00347, LINC00635, LINC00658, LINC00927,
LINC01095, LINC01191, LINC01304, LINC01350, LINC01539, LINC02583, LINC02901, LRRC18, LRRC36, LRRIQ3, LYZL1, LYZL2, LYZL4, MAEL, MARCHF10, MARCHF11, MBD3L1, MCHR2-AS1, MIR663AHG, MISFA, MLF1, MROH2B, MS4A6E, NT5C1B, NUP210L,
NUTM1, OAZ3, ODAD4, ODF1, ODF2, PABPC3, PAPOLB, PDCL2, PDHA2, PFN4, PGK2, PHACTR2-AS1, PHF7, PIH1D2, PIPSL, PLCZ1, PPP1R2B, PPP3R2, PRKACG, PRM1, PROCA1, PRPS1L1, PRR30, PRSS54, RBMXL2,
REC114, RFPL3S, RGPD4-DT, RGS22, RGSL1, RIBC1, RIBC2, RNASE11, RNF113B, RNF133, RNF148, RNF151, ROPN1, ROPN1B, ROPN1L, RPGRIP1, RPL10L, RPL39L, RSPH6A, SAXO1, SEPTIN12, SHCBP1L, SLC6A16, SLC9B1, SLCO6A1,
SMCP, SMG7-AS1, SOX30, SPA17, SPACA1, SPACA3, SPACA4, SPACA7, SPATA12, SPATA16, SPATA17, SPATA19, SPATA24, SPATA3, SPATA31F1, SPATA31G1, SPATA4, SPATA42, SPATA46, SPATS1, SPDYA, SPEM1, SPESP1, SPINK2, SPMAP2,
SPMIP4, SSMEM1, ST7-OT4, STPG3, SUN3, SUN5, TBATA, TBC1D21, TBL2, TCP10L, TCP11, TEKT3, TEKT5, TEKTL1, TEX35, TEX38, TEX55, TEX56P, TMCO2, TMCO5A, TMEM210, TMEM239, TMEM270, TNP1, TPD52L3,
TPPP2, TRIML1, TSACC, TSBP1, TSGA13, TSKS, TSPAN16, TTC23L, TTC29, TTLL10, TTLL13, TTLL5, TULP2, TXNDC2, UBE2U, UBL4B, UBQLN3, VWA3B, YBX2, ZBTB20, ZBTB20-AS1, ZC3H11D, ZFAND4, ZNRF4, ZPBP
